Organism: Homo sapiens
Source: Harmonizome dataset DISEASES Text-mining Gene-Disease Association Evidence Scores
Set type: disease
Association: gene-disease associations from automated text-mining of biomedical literature
Measurement: association by text-mining

Genes (27):
MBD5, DOCK8, LAX1, LRIG2, DCXR, OR10T2, HPSE2, EHF, TOB1, LSS, CYP4V2, STAB2, DHX9, OR10R2, SRCIN1, LTF, DAXX, FOXL2, PABPN1, PPP1R12A, NOTCH1, PIDD1, CD59, MRAP, LCK,
LMNA, MUC5B

Set: lagophthalmos
